Organism: Schizosaccharomyces pombe
Source: PomBase single-locus phenotype annotations

Genes whose perturbation gives this phenotype (1):
- ags1 (cell wall alpha-1,3-glucan synthase Ags1): ags1+ (wild_type, Overexpression, cell growth assay) PMID:10087262

Phenotype: pear-shaped vegetative cell with actin localized to rounded end
A cell phenotype in which a vegetative cell is pear-shaped, and in which actin is localized only to the rounded end of the cell.
Identifier: FYPO:0007294
Synonyms: pear-shaped cell with actin localized to rounded end during vegetative growth; tadpole cell
Parent terms: is a pear-shaped vegetative cell
